# signaling receptor activity

Organism: Xenopus tropicalis
Source: Gene Ontology annotations
Aspect: molecular function
Further genes annotated only to more specific terms: 2042
Evidence codes: IBA biological aspect of ancestor; IEA electronic annotation

Receiving a signal and transmitting it in the cell to initiate a change in cell activity. A signal is a physical entity or change in state that is used to transfer information in order to trigger a response.

Genes annotated directly: enables, IEA (57):
antxr1, antxr2, antxrl, atp6ap2, cd200r1.3, cd7, chrm3, eda2r, edar, fzd4, gfra2, gfra4, gria1, gria2, gria3, gria4, grid1, grid2, grik1, grik2, grik3, grik4, grik5, grik5l, grin2a,
grin2b, grin2c, grin2d, grin3a, grin3b, igf2r, LOC100495751, LOC101733404, LOC105945219, LOC105945257, LOC116407969, lyve1, notch1, notch2, notch3, ogfr, ogfrl1, or51an1, or51ao1, or51ao2, p2rx7, p2rx7.2, pdgfrb, plxna4, ppara,
ppard, stra6, stra6l, stra6l.3, tgfbr2l, tnfrsf19, vn2r1

Genes annotated directly: enables, IEA; IBA (8):
- btla (B and T lymphocyte associated)
- cd200r1 (CD200 receptor 1 gene 1)
- cd200r1.2 (CD200 receptor 1 gene 2)
- gfra1 (GDNF family receptor alpha 1)
- gfra3 (GDNF family receptor alpha 3)
- gfral (GDNF family receptor alpha like)
- grin1 (glutamate ionotropic receptor NMDA type subunit 1)
- LOC116408942 (cell surface glycoprotein CD200 receptor 5-like)

Genes annotated directly: enables, IBA (91):
- itga2 (integrin subunit alpha 2)
- mfge8 (milk fat globule-EGF factor 8 protein)
- tlr3 (toll like receptor 3)
- edil3 (EGF like repeats and discoidin domains 3)
- lrrn1l (leucine rich repeat neuronal 1 like)
- LOC101732106 (P2Y purinoceptor 4)
- XB5838993 (provisional ortholog of chondroadherin)
- rtn4rl1 (reticulon 4 receptor-like 1)
- itga10 (integrin subunit alpha 10)
- tlr21 (toll-like receptor 21)
- lrrc17 (leucine rich repeat containing 17)
- itgav (integrin subunit alpha V)
- cysltr1 (cysteinyl leukotriene receptor 1)
- lrrc19 (leucine rich repeat containing 19)
- XB5844514 (provisional ortholog of cysteinyl leukotriene receptor 2)
- paqr6 (progestin and adipoQ receptor family member VI)
- itga4 (integrin subunit alpha 4)
- f8 (coagulation factor 8)
- tpbgl (trophoblast glycoprotein like)
- trem2 (triggering receptor expressed on myeloid cells 2)
- itga7 (integrin subunit alpha 7)
- nrros (negative regulator of reactive oxygen species)
- lrrc70 (leucine rich repeat containing 70)
- lingo2 (leucine rich repeat and Ig domain containing 2)
- folr1 (folate receptor alpha)
- lrrc32 (leucine rich repeat containing 32, gene 1)
- LOC100495326
- tlr14.3 (toll-like receptor14 isotype 3)
- lrrtm4 (leucine rich repeat transmembrane neuronal 4)
- LOC100498493
- LOC100485245 (succinate receptor 1)
- nlgn3 (neuroligin 3)
- lrrtm1 (leucine rich repeat transmembrane neuronal 1)
- rtbdn (retbindin)
- tnfrsf9 (tumor necrosis factor receptor superfamily member 9)
- itga5 (integrin subunit alpha 5)
- LOC100495325 (P2Y purinoceptor 4)
- cd180 (CD180 molecule)
- tlr2 (toll like receptor 2)
- tlr5 (toll like receptor 5)
- LOC100485927 (toll-like receptor 2 type-2)
- tlr22 (toll-like receptor 22)
- LOC100494352 (succinate receptor 1)
- lrrc38 (leucine rich repeat containing 38)
- itga3 (integrin subunit alpha 3)
- lrrc3c (leucine rich repeat containing 3C)
- paqr5 (progestin and adipoQ receptor family member V)
- LOC100485135 (succinate receptor 1)
- tlr1 (toll-like receptor 1)
- paqr9 (progestin and adipoQ receptor family member IX)
- chad (chondroadherin)
- sucnr1 (succinate receptor 1)
- adipor1 (adiponectin receptor 1)
- tlr13 (toll-like receptor 13)
- tlr14.2 (toll-like receptor14 isotype 2)
- amot (angiomotin)
- dcn (decorin)
- itga6 (integrin subunit alpha 6)
- itga1 (integrin subunit alpha 1)
- itga9 (integrin subunit alpha 9)
- itgae (integrin subunit alpha E)
- sigmar1 (sigma non-opioid intracellular receptor 1)
- lrrc3 (leucine rich repeat containing 3)
- tlr6 (toll like receptor 6)
- dcbld1 (discoidin, CUB and LCCL domain containing 1)
- lingo4 (leucine rich repeat and Ig domain containing 4)
- f5 (coagulation factor V (proaccelerin, labile factor))
- rtn4rl2 (reticulon 4 receptor like 2)
- adipor2 (adiponectin receptor 2)
- rbp (riboflavin binding protein)
- gp5 (glycoprotein V platelet)
- itgal (integrin subunit alpha L)
- lrrc3b (leucine rich repeat containing 3B)
- LOC101735096 (integrin alpha-D)
- LOC100485409 (succinate receptor 1)
- LOC101731855
- LOC100487973 (toll-like receptor 2)
- chadl (chondroadherin like)
- itga11 (integrin subunit alpha 11)
- lrrc24 (leucine rich repeat containing 24)
- lrg1 (leucine-rich alpha-2-glycoprotein 1)
- lrrc15 (leucine rich repeat containing 15 gene 1)
- tlrs5 (soluble toll-like receptor 5)
- itga8 (integrin subunit alpha 8)
- LOC100485358 (toll-like receptor 2)
- itga2b (integrin subunit alpha 2b)
- itgad (integrin subunit alpha D)
- dcbld2 (discoidin, CUB and LCCL domain containing 2)
- znf534 (zinc finger protein 534)
- LOC101730277 (nyctalopin)
- LOC116407803 (integrin alpha-M-like)

Identifier: GO:0038023
Synonyms: receptor activity involved in signal transduction; signalling receptor activity
Parent terms: is a molecular transducer activity
Child terms with annotated genes: peptide receptor activity (134); nuclear receptor activity (55); transmembrane signaling receptor activity (2008); neurotrophin receptor activity (4); photoreceptor activity (28); coreceptor activity (12); protein-hormone receptor activity (15); neurotransmitter receptor activity (92); pattern recognition receptor activity (19); corticotropin-releasing hormone receptor activity (1); immune receptor activity (108)
